# Bare lymphocyte syndrome 2

Organism: Homo sapiens
Source: Enrichr library DisGeNET
Set type: genes associated with a disease
Resource: https://www.disgenet.org

Genes (25):
HLA-A, RFXANK, HLA-DRB9, RFXAP, FLNB, USO1, ANKRA2, TAP2, NT5C3A, RFX5, HLA-DRB6, RFX1, TAP1, HLA-DPB1, SDS, NXF1, MAPK1, CIITA, ANXA2, B2M, MNAT1, GPR162, HLA-C, SEC14L2, HLA-DMB
